GO term: interleukin-27 binding
Species: Homo sapiens
Database: Gene Ontology annotations
Description: Binding to interleukin-27.
Identifier: GO:0045513
Synonyms: IL-27 binding
Parent terms: is a interleukin-17 binding
Aspect: molecular function
Evidence codes: IPI physical interaction

Genes annotated directly (1):
- IL12A (interleukin 12A): enables, IPI with EBI3 PMID:9342359
